Gene list: peptide N-acetyltransferase activity (GO:0034212)
Species: Caenorhabditis elegans
Database: WormEnrichr library Coexpression Predicted GO Molecular Function 2018
Set type: genes predicted for the term from their co-expression with genes already linked to it

Genes (200):
aars-1, abce-1, aco-2, algn-7, alkb-8, app-1, atad-3, atl-1, C17G10.1, C30F12.2, cars-1, cdc-48.1, cdc-48.2, ced-3, cept-2, cgh-1, chs-1, clh-5, clk-2, cmtr-1, coq-8, cpb-1, cra-1, csr-1, cul-3,
cye-1, cyn-1, daf-31, dhhc-7, dhhc-8, dis-3, disl-2, dna-2, dro-1, ears-1, ech-5, eel-1, eelo-2, egl-45, eif-2alpha, eif-3.B, eif-3.C, eif-3.D, eif-3.H, elo-3, erfa-1, erfa-3, fars-1, fars-3, fbf-2,
fce-1, fdps-1, fkb-6, gla-3, gld-1, gld-4, gly-3, gmps-1, golg-5, gop-1, gsy-1, gtbp-1, haf-6, hmt-1, hpo-11, hpo-29, hsp-1, hsp-4, hsp-6, hsp-90, iars-1, iars-2, ife-3, ima-2, ipgm-1,
ivd-1, K02F3.12, K04C2.2, K12D12.5, kat-1, kca-1, kdin-1, laf-1, larp-1, let-716, lin-41, luc-7L3, M04B2.4, map-2, marc-6, met-2, mogs-1, mppa-1, mppb-1, mrp-4, mrp-7, msh-6, mtss-1, mut-7, nhl-2,
nmrk-1, nmy-2, nol-6, npp-14, npp-9, nsun-2, nuo-5, ocrl-1, ola-1, par-4, parp-1, pars-1, pas-4, pas-7, perm-1, phka-1, phkg-1, pifk-1A, pitr-1, pod-1, ppfr-4, pph-5, ppw-1, prde-1, prg-1,
prmt-5, psme-4, ptc-1, puf-8, qns-1, R06F6.8, rack-1, rbm-28, rde-1, rme-2, rpl-13, rpn-1, rpn-2, rpoa-2, rps-3, rps-5, rpt-6, rrf-3, rtel-1, sart-3, sdha-2, sec-23, sep-1, skih-2, spg-7,
spl-1, sqv-1, sqv-2, sqv-4, sti-1, T04A8.7, T05H10.1, T10F2.2, taf-6.2, tars-1, tat-3, tat-5, tbcd-1, tcc-1, tcer-1, thum-1, tpi-1, tsn-1, tufm-2, uba-1, uba-2, uba-5, ubc-26, ubh-4, ubr-1,
ufd-3, unc-116, uso-1, vars-1, vbh-1, vha-7, vps-35, vps-54, W06E11.1, wago-1, wars-1, wrn-1, xpd-1, xpo-3, Y38E10A.22, Y48C3A.20, Y53C12B.1, Y53G8AR.8, Y54E10A.11, Y54E10A.6, Y54E2A.4, Y57A10A.31, zfr-1, zyg-8, zyg-9
